Set: PMC9928866-Table1.DOCX-11-MSX1 6 MSX1
Species: Homo sapiens
Database: Enrichr library Rummagene transcription factors
Study: PMC9928866
Set type: gene sets mined from supplementary tables of open-access papers
Resource: https://rummagene.com/

Genes (18):
- BRCA1 (BRCA1 DNA repair associated)
- CREB1 (cAMP responsive element binding protein 1)
- CRX (cone-rod homeobox)
- HNF4A (hepatocyte nuclear factor 4 alpha)
- IRF8 (interferon regulatory factor 8)
- NR4A2 (nuclear receptor subfamily 4 group A member 2)
- PDX1 (pancreatic and duodenal homeobox 1)
- PKNOX2 (PBX/knotted 1 homeobox 2)
- POU1F1 (POU class 1 homeobox 1)
- POU2F3 (POU class 2 homeobox 3)
- PPARG (peroxisome proliferator activated receptor gamma)
- REL (REL proto-oncogene, NF-kB subunit)
- SOX4 (SRY-box transcription factor 4)
- SPI1 (Spi-1 proto-oncogene)
- SRF (serum response factor)
- STAT1 (signal transducer and activator of transcription 1)
- TCF3 (transcription factor 3)
- ZNF354C (zinc finger protein 354C)
